mmu-miR-532-5p
Mus musculus, Enrichr library miRTarBase 2017

Set type: experimentally supported targets of a microRNA
Resource: http://mirtarbase.mbc.nctu.edu.tw/

Genes (28):
- Prrg3 (proline rich Gla (G-carboxyglutamic acid) 3 (transmembrane))
- Zbtb8b (zinc finger and BTB domain containing 8b)
- Sf3a1 (splicing factor 3a, subunit 1)
- Ccdc127 (coiled-coil domain containing 127)
- Exoc8 (exocyst complex component 8)
- Trub1 (TruB pseudouridine (psi) synthase family member 1)
- C12ORF65
- Dnase2a (deoxyribonuclease II alpha)
- Pdzd8 (PDZ domain containing 8)
- ZNF446
- Fgl2 (fibrinogen-like protein 2)
- Trps1 (transcriptional repressor GATA binding 1)
- Mbd4 (methyl-CpG binding domain protein 4)
- Psd3 (pleckstrin and Sec7 domain containing 3)
- Gtpbp3 (GTP binding protein 3)
- Supt7l (SPT7-like, STAGA complex gamma subunit)
- Mfsd6 (major facilitator superfamily domain containing 6)
- Ly6e (lymphocyte antigen 6 family member E)
- Rnd1 (Rho family GTPase 1)
- B4galnt2 (beta-1,4-N-acetyl-galactosaminyl transferase 2)
- Col8a1 (collagen, type VIII, alpha 1)
- Gabpb1 (GA repeat binding protein, beta 1)
- Hinfp (histone H4 transcription factor)
- Pde1a (phosphodiesterase 1A, calmodulin-dependent)
- Dqx1 (DEAQ RNA-dependent ATPase)
- Pfas (phosphoribosylformylglycinamidine synthase (FGAR amidotransferase))
- Dnmt3a (DNA methyltransferase 3A)
- Kalrn (kalirin, RhoGEF kinase)
